microRNA set: AAAGAAU
Species: Rattus norvegicus
Database: miEAA, miRBase Seed family mature

microRNAs (1):
rno-miR-186-5p
